Ocular albinism, type II
Homo sapiens, DisGeNET, all sources

UMLS: C0268505
Class: Disease or Syndrome

Score 0.3 or more (1):
CACNA1F

Score below 0.1, mostly text-mined (6):
- TIMP1 (TIMP metallopeptidase inhibitor 1)
- DMD (dystrophin)
- GK (glycerol kinase)
- MMP9 (matrix metallopeptidase 9)
- OTC (ornithine transcarbamylase)
- IL1R2 (interleukin 1 receptor type 2)
